# xenobiotic transmembrane transporter activity

Organism: Candida tropicalis MYA-3404
Source: Gene Ontology annotations
Aspect: molecular function
Evidence codes: IEA electronic annotation

Enables the directed movement of a xenobiotic from one side of a membrane to the other. A xenobiotic is a compound foreign to the organism exposed to it. It may be synthesized by another organism (like ampicilin) or it can be a synthetic chemical.

Genes annotated directly: enables, IEA (6):
QDR1, FCY21, CTRG_02606, CNT, MDR1, CTRG_04985

Further genes annotated to more specific terms (1):
SNQ2

Identifier: GO:0042910
Parent terms: is a transmembrane transporter activity
Child terms with annotated genes: ABC-type xenobiotic transporter activity (2)
